# GOBP_REGULATION_OF_LENS_FIBER_CELL_DIFFERENTIATION

Organism: Homo sapiens
Source: MSigDB 2026.2.Hs, GO biological process

regulation of lens fiber cell differentiation

Members (7):
FGF2 FOXE3 SPRED1 SPRED2 SPRED3 SPRY1 SPRY2

Exact source: GO:1902746
